GO term: double-strand break repair via synthesis-dependent strand annealing
Species: Xenopus tropicalis
Database: Gene Ontology annotations
Description: SDSA is a major mechanism of double-strand break repair in mitosis which allows for the error-free repair of a double-strand break without the exchange of adjacent sequences. The broken DNA searches for and base pairs with a homologous region in an intact chromosome. DNA synthesis initiates from the 3' end of the invading DNA strand, using the intact chromosome as the template. Newly synthesized DNA is then displaced from the template and anneal with its complement on the other side of the double-strand break.
Identifier: GO:0045003
Parent terms: is a double-strand break repair via homologous recombination
Child terms with annotated genes: DNA recombinase assembly (4)
Aspect: biological process
Evidence codes: IBA biological aspect of ancestor

Genes annotated directly: involved in, IBA (4):
- fancm (FA complementation group M)
- helq (helicase, POLQ like)
- rad54l (RAD54 like)
- xrcc3 (X-ray repair complementing defective repair in Chinese hamster cells 3)

Further genes annotated to more specific terms (4):
rad51c rad51 dmc1 rad52
